nucleotide-excision repair DNA damage recognition
Homo sapiens, miEAA, miRPathDB GO Biological process mature

microRNAs (6):
hsa-let-7c-5p, hsa-let-7e-3p, hsa-miR-130a-3p, hsa-miR-155-5p, hsa-miR-301b-3p, hsa-miR-4295
